KEA 2015
Organism: Homo sapiens
Source: Enrichr
Each entry lists substrates of a kinase.

MAPT, MAP4, MAP2, DCX (MARK1)
SDC3 (EPHB4)
AR, NSF, FER, CTTN, JUP, STAT3, CTNNB1, PECAM1 (FER)
HSP90AB1, HSPA8, HSPA1A (TSSK6)
CDK17 (CDK17)
DSTN (LIMK2)
MERTK (MERTK)
RASA1, PDGFRB, SRC, PDGFRA, SHC1, PTPN11, PLCG1 (PDGFRA)
EIF2AK1, EIF2S1 (EIF2AK1)
MAPK7 (MAP2K5)
MAP3K4, MAPK9, MAPK10, MAPK8 (MAP3K4)
PRNP, PRH2, PRH1 (MAP4K2)
TMOD1, EEF2K, ANXA1, MYH9, TRPM7 (TRPM7)
EEF1A1, PDX1, PASK (PASK)
MAPK3 (HSPB8)
PKD1 (PRKX)
ACIN1 (SRPK2)
TESK2, CFL1 (TESK2)
CDC25A (NEK11)
KCNN4, NME2 (NME2)
CLIP1 (PKN3)
AP2M1 (AAK1)
YAP1, RAB3IP, STK38L (STK38L)
WWOX, AR, TNK2, WAS (TNK2)
ROR1 (ROR1)
FLNA, TCAP (TTN)
CHEK2 (TSSK1B)
PTK2 (TRIO)
GRK1, OCLN, CLDN5, CNR2, RHO, BDKRB2 (GRK1)
MAP4K3 (MAP4K3)
INSR, INSRR (INSRR)
POLR2A, CCNT2, CCNT1 (BRD4)
LEF1, TCF7L2, SMAD4, STAT3, FOXO1 (NLK)
NEK3 (NEK3)
NSF (CDK16)
PANX2, YAP1, RAB3IP, STK38, PI4KB, AAK1, RAB11FIP5 (STK38)
CLTC, GTF3A (SCYL2)
MAPK8, MAP3K6, MAPK14 (MAP3K6)
EEF2K, EEF2 (EEF2K)
MAP2K3, MARK1, MARK2 (TAOK1)
